# MYC (MYC proto-oncogene, bHLH transcription factor) (part 4 of 9)

Organism: Homo sapiens
Source: UniBind robust binding sites
Method: ChIP-seq peaks with a well-placed motif match, within 1000 bases of a transcription start site; from most of the collection's experiments

Genes with a site, most supported first, continued:
MC3R ZNF512B MIS18A IFNGR2 LOC101928796 DGCR8 GUSBP11 ENSG00000290440 SUN2 PNPLA3 ARSA ENSG00000289244 RPL23AP82 MTMR14 RPL32 CLASP2 ZNF445 ENSG00000285685 PRKCD NXPE3 GTPBP8 AC074044.1 DZIP1L XRN1 B3GNT5
AP2M1 LOC102724877 ENSG00000232065 PIGZ MELTF-AS1 AC128709.1 AREG THAP9 THAP9-AS1 DNAJB14 TET2 LEF1-AS1 TRIM2 HPF1 TRAPPC11 RWDD4 ITGA2-AS1 ZSWIM6 MAP1B LHFPL2 ARB2A ARB2A-DT MCC CSNK1G3 ENSG00000251680
SPOCK1 DELE1 UBLCP1 ENSG00000288764 SH3PXD2B CPEB4 ZNF346 TRIM7 EXOC2 ENSG00000271727 SERPINB6 TFAP2A-AS2 HIVEP1 TPMT LINC02980 H2AC11 ZKSCAN8 ZSCAN12 IER3 PRRC2A ENSG00000289375 ENSG00000263020 SLC39A7 RXRB SNRPC
DINOL NFKBIE ME1 MICAL1 FAM184A MAN1A1 RNF217-AS1 LINC01013 REPS1 STXBP5 TAB2 PACRG PRKN RNASET2 ENSG00000249141 CDK13 ENSG00000259826 GLI3 VOPP1 KCTD7 ENSG00000284461 SEMA3C CDK14 AC002456.1 ZNF655
ENSG00000272647 EPHB4 VGF LAMB1 PODXL FAM167A FDFT1 CHMP7 EXTL3-AS1 ENSG00000289603 PLAG1 ZNF704 CA2 ENSG00000253549 TP53INP1 TBC1D31 ZC3H3 AC067930.8 SLC52A2 RPL8 MIR6850 COMMD5 LURAP1L-AS1 ELAVL2 PABIR1
IDNK ENSG00000289123 CTNNAL1 RGS3 FUBP3 NPDC1 PNPLA7 MRPL41 ARRDC1 ENSG00000283411 WAS HDAC6 PIM2 RLIM TRMT2B ZBTB33 LINC00629 G6PD BRCC3 GPR153 UBE4B DFFA ZBTB17 EPHA2 ENSG00000227959
ATP13A2 ENSG00000288636 TRNP1 WDTC1 NKAIN1 IQCC ENSG00000224066 ZBTB8A SNIP1 LOC130932201 ZSWIM5 POMGNT1 ENSG00000290102 MIR6068 AC092807.3 LRIG2 LRIG2-DT ASH1L-AS1 NTRK1 MAEL COLGALT2 TMEM9 ADIPOR1 PIK3C2B LPGAT1
LPGAT1-AS1 GUK1 EXO1 ENSG00000288723 ENSG00000242147 FAM107B LINC00839 ZNF32 BICC1 NRBF2 FAM241B CHST3 ANXA7 CHCHD1 ENSG00000288823 ZSWIM8 ATAD1 HTR7 FRAT1 SEMA4G STN1 AL592071.1 TUBGCP2 PGGHG AC136475.3
PHLDA2 OSBPL5 AC090587.2 ADM CTR9 KCNJ11 CAT RNF121 XNDC1N XNDC1N-ZNF705EP-ALG1L9P ACER3 SMCO4 FDX1 APLP2 GLB1L2 C12orf57 RNU7-1 U47924.2 DIP2B BLOC1S1 ENSG00000258311 MYL6 MYL6B-AS1 COQ10A PIP4K2C
OS9 RAB3IP BTG1 ELK3 CFAP54 SLC25A3 APAF1 TESC ENSG00000258285 WSB2 BCL7A AC073578.2 CRYL1 MICU2 WASF3 FRY SETDB2 ENSG00000280734 ERCC5 OXA1L-DT HOMEZ PCK2 SLC25A21-AS1 FBXO34 FBXO34-AS1
ACTR10 DNAL1 TGFB3 SPTLC2 CYFIP1 DLL4 ENSG00000179362 SLC30A4 GNB5 ENSG00000259577 RNF111 ENSG00000259498 IQCH PAQR5 PAQR5-DT LOC101929408 SH3GL3 ENSG00000291159 SEMA4B LUNAR1 AL023881.1 RAB11FIP3 PIGQ IFT140 RNPS1
FLYWCH2 GLIS2 USP7 ZNF689 ENSG00000289491 ENSG00000260899 TMEM265 RSPRY1 PSME3IP1 PLA2G15 ENSG00000247324 ENSG00000291051 SPATA2L LIAT1 LOC105371430 PITPNA ELP5 CTDNEP1 ENSG00000263809 ENSG00000288750 HS3ST3B1 ENSG00000279660 AC104024.4 TMEM11 TMEM11-DT
NF1 MIR4733HG MIR4733 EVI2A ENSG00000277511 GGNBP2 MIEN1 HSD17B1-AS1 TUBG2 SPATA20 PSMD12 PITPNC1 ENSG00000267676 SLC16A3 RAB40B LINC00667 ENSG00000264575 AP001496.2 MOCOS COSMOC HDHD2 SMAD4 ZNF532 ENSG00000267751 PLK5
ZNF555 GNA15-DT RFX2 ARHGEF18 ZNF358 ENSG00000196605 ICAM1 RNASEH2A MIR5695 KLF2 USE1 PIK3R2 ENSG00000268173 POP4 RHPN2 ZNF573 AC011455.1 ZNF546 PLD3 C19orf47 SERTAD1 AC010271.2 B9D2 KCNN4 NKPD1
ENSG00000279407 FUZ PTOV1 PTOV1-AS1 HSPBP1 TMEM238 ZNF524 FIZ1 RN7SL525P CHMP2A KIDINS220 TRIB2 CENPO PTRHD1 RAB1A C1D PCYOX1 TIMCC ENSG00000290085 PARTICL CD8A KRCC1 MRPS5 COX5B UNC50
COA5 ENSG00000259863 SH3RF3 AC110769.2 PRPF40A TANK ENSG00000224467 GPR155 ENSG00000226853 AC064836.3 IDH1 KANSL1L ARMC9 TWIST2 FAM110A SMOX PDRG1 GDF5 ENSG00000289848 PMEPA1 NKILA RTEL1-TNFRSF6B RCAN1 RUNX1-AS1 CHAF1B
ARVCF ZNF280B SLC2A11 AP000350.5 GAS2L1 AP1B1 ENSG00000290778 LIF LIF-AS2 DEPDC5 Z82244.1 CDC42EP1 ENSG00000241990 ENSG00000197182 AC026202.2 BRPF1 SLC6A11 RFTN1 ITGA9-AS1 ACAA1 WDR6 PPM1M IL17RD ROBO1 AC026341.1
SLC12A8 PLOD2 EIF2A MECOM EIF2B5 ENSG00000272721 PCYT1A ASPNAT UCHL1 UCHL1-DT ENSG00000272969 PPM1K PPM1K-DT CYP2U1 CAMK2D GAB1 FBXW7 MIR4453HG MIR4453 ETFDH PALLD CYP4V2 FLJ38576 AC122719.3 AMACR
ENSG00000289791 ENSG00000269961 MARVELD2 TMEM171 FAM151B FAM151B-DT MIR2277 SLF1 KIAA0825 AC025766.1 FER CHSY3 P4HA2 MIR3661 HBEGF SH3RF2 GRXCR2 AFAP1L1 IRGM AC008443.4 AC008443.9 ENSG00000232999 CDYL-AS1 TFAP2A ATXN1
ENSG00000229931 MICA RNY4P10 SMAP1 SLC35A1 BACH2 ENSG00000260271 SNX3 ENSG00000286562 TUBE1 FAM229B AL078600.1 TPD52L1 CCN2 ABRACL STX11 UTRN LATS1 LOC645967 ADAP1 TNRC18 FBXL18 ICA1 ENSG00000229970 ENSG00000244239
GSDME LINC02981 HOXA4 CT66 LIMK1 ENSG00000273341 TECPR1 ORAI2 AC005050.3 CPED1 ENSG00000290319 MKLN1 EXOC4 NUP205 ADCK2 CDK5 SORBS3 MIR6876 KCTD9 CDCA2 ELP3 SNORD13 ENSG00000271938 RGS20 AC084082.1
EYA1 CPQ ENSG00000253633 CCN3 LY6K RN7SKP175 ENSG00000255050 MIR6847 AC084125.1 LOC124902108 VLDLR VLDLR-AS1 PLPP6 TUSC1 ACO1 NUDT2 KIF24 GNAQ GAS1 LINC02843 GADD45G ENSG00000285907 ZNF510 TBC1D2 ABCA1
TMEM38B ZNF462 PTRH1 AK1 ST6GALNAC6 ST6GALNAC6-1 ZER1 SPOUT1 AL353803.4 FNBP1 ENSG00000289000 INPP5E MIR3621 WWC3 ZRSR2 PPP1R3F PHF8 RRAGB NALF2 XIST ENSG00000278039 ZMAT1 SLC9A6 RBMX ENSG00000291054
ZNF185 UBE2J2 INTS11 CPTP SLC35E2B SKI CLSTN1 DHRS3 ACTL8 IFFO2 LYPLA2 RCAN3 ENSG00000224311 AL445490.1 SNRNP40 ZCCHC17 HPCA ZNF362 ERMAP FOXD2 LRP8 ENSG00000225675 GNG12 DEPDC1 DEPDC1-AS1
WDR47 DENND2D PPM1J ENSG00000261595 LOC107985203 PIP5K1A EFNA4 EFNA4-EFNA3 AL590666.5 LRRC71 ILDR2 ARPC5 DDX59-AS1 KIF21B AL358473.1 ENSG00000228288 AC098934.4 BTG2 AL592146.2 PLXNA2 LIN9 KCNK1 ENSG00000289305 LINC01132 LARP4B-DT
RBM17 GATA3-AS1 RSU1 LOC105376435 AL158211.3 ENSG00000289412 ANK3 JMJD1C-AS1 RUFY2 SAR1A VCL CFL1P1 PITX3 SMNDC1 FHIP2A HTRA1 ENSG00000285955 ADAM12 PTPRE GLRX3 PPP2R2D KCNQ1OT1 ARFIP2 TIMM10B ENSG00000283977
AKIP1 LOC101928053 TEAD1 ENSG00000256206 RPS13 DNAJC24 DCDC1 CSTPP1 PTPRJ MED19 TMX2 TMX2-CTNND1 AP000769.6 SCYL1 PELI3 SYT12 RHOD LRRC51 LRTOMT CLPB C2CD3 PPME1 KCTD14 PCF11 AP001267.2
ENSG00000263873 AP000926.2 TIRAP AC005865.2 FAM86FP AC092745.5 MANSC1 WBP11 C12orf60 MIR1293 SCN8A ANKRD52 ATP5F1B RAB3IP-DT THAP2 PAWR ENSG00000258072 FAM222A-AS1 TRAFD1 OGFOD2 ENSG00000256028 FBRSL1 IFT88 ENSG00000261485 KATNAL1
VWA8 VWA8-AS1 TSC22D1 LCP1 SUCLA2-AS1 GPC6 RAP2A OXA1L DHRS4-AS1 SLC25A21 KLHL28 TOGARAM1 TMEM229B RAD51B SIPA1L1-AS1 LTBP2 STON2 BCL11B TJP1 AC078909.1 LINC01852 RHOV ENSG00000274798 EHD4 ENSG00000259595
CTDSPL2 AP4E1 ENSG00000273674 DMXL2 PPIB DIS3L DIS3L-AS1 SMAD3-AS1 AAGAB CORO2B LOXL1-AS1 SEMA7A ENSG00000246877 CRTC3 MCTP2 AC120498.9 NME3 IL4R AC106739.1 AC145285.6 FBXL19-AS1 ZNF267 NUP93 FHOD1 ESRP2
AARS1 MTHFSD FLJ30679 METTL16 NLRP1 CHD3 KRABD2 AC135178.4 HS3ST3A1 ENSG00000251537 AC005324.5 ZNF624 AC098850.2 ERAL1 FBXL20 AC005288.1 RAPGEFL1 WIPF2 AC099811.5 TUBG1 RETREG3 CNTNAP1 CCR10 TMEM101 CUEDC1
PPM1D LIMD2 ENSG00000279369 ENSG00000227036 MXRA7 ENSG00000289945 FN3KRP ENSG00000263063 GACAT2 TWSG1 TWSG1-DT GREB1L C18orf32 AC100778.3 MIR1539 ENSG00000289868 PLPP2 R3HDM4 TMEM259 CNN2 AC027307.1 ENSG00000267980 CHAF1A CD70 MIR4322
GDF1 CERS1 ZNF253 ENSG00000289378 PEPD ENSG00000267422 SPTBN4 ENSG00000268643 ERCC2 DKKL1 ENSG00000268889 ZNF525 NDUFA3 OSCAR ZNF865 A1BG-AS1 RNF144A RHOB UBXN2A WDCP SF3B6 SLC35F6 EIF2B4 NRBP1 EPAS1
ENSG00000234690 MEIS1 PPP3R1-AS1 ANTXR1 RTKN SPOPL ENSG00000228043 ZEB2 RBMS1 DLX2 DLX2-DT ITGA4 ITGAV FAM171B ORC2 ENSG00000183308 RAPH1 IDH1-AS1 MAP2 AC006994.2 CT75 SCRT2 ENSG00000270299 SLC4A11 SLC23A2
TMEM230 CDS2 TMX4 ENSG00000229766 ISM1 ACSS1 FRG1BP COMMD7 ENSG00000285382 ZMYND8 AL161937.1 LINC01275 LAMA5 MIS18A-AS1 GET1 AP001619.1 LRRC3 LRRC3-DT LINC00896 ENSG00000284630 YWHAH-AS1 MIR1281 CYB5R3 ARHGAP8 ENSG00000235159
ENSG00000289044 CDPF1 ENSG00000289858 SNORA7A LINC00620 PLCL2 QARS1 USP19 NT5DC2 STIMATE STIMATE-MUSTN1 PDZRN3 KLF15 ARMC8 ESYT3 COMMD2 ENSG00000240875 IQCJ-SCHIP1 PCGF3-AS1 NSD2 EVC STIM2 STIM2-AS1 TEC OCIAD1
AC104066.4 HERC5 TSPAN5 PRSS12 PDE5A CCNA2 FHDC1 ENSG00000288637 CTSO RIMOC1 TMEM267 AC114956.3 ARL15 ENSG00000288957 PDE4D-AS1 ENSG00000229666 ARRDC3 ENSG00000250362 GIN1 PPIP5K2 TNFAIP8 PRR16 ALDH7A1 SLC22A5 MIR3936HG
ANKHD1-EIF4EBP3 ENSG00000288615 LINC01366 STC2 NSG2 TRIM41 FOXC1 TUBB2A SLC22A23 CAP2 ENSG00000289981 CDKAL1 ALDH5A1 PPP1R18 RING1 ENSG00000288751 ZFAND3-DT PEX39 CD2AP ENSG00000270761 AL034374.1 RAB23 RRAGD CASP8AP2 MMS22L
MIR2113HG EPB41L2 ENPP1 ADGRG6 HYMAI AL138916.1 PPP1R14C AL627422.2 GNA12 GLCCI1 AC003986.3 ITGB8 AVL9 URGCP URGCP-MRPS24 FIGNL1 ENSG00000290114 MRPS17 HIP1 ELAPOR2 SMURF1 STAG3 GPC2 DPY19L2P2 MDFIC
CAV2 CAV2-DT ENSG00000273571 POT1 ENSG00000224897 ATP6V1F FLNC-AS1 TMEM209 TRIM24 BRAF FABP5P3 MNX1 ENSG00000243479 DYNC2I1 MSRA XKR6 AC069185.1 LOC105379321 TTI2 POLB RB1CC1 ARMC1 RPL7 RMDN1 SNTB1
MYC MROH5 LOC124902031 GFUS NRBP2 DNAJB5 DNAJB5-DT FRG1HP CTSL GAPVD1 ENG GFI1B GPSM1 DKFZP434A062 ENSG00000273066 ENSG00000272679 GK XK AL592164.2 NDUFB11 RBM10 TSR2 YIPF6 ENSG00000289038 STEEP1
CMC4 KLHL17 PRXL2B C1orf174 PIK3CD-AS2 CROCCP3 ENSG00000232298 NIPAL3 EIF3I TMEM35B ENSG00000284773 AL596257.1 KCNQ4 HIVEP3 SVBP CZIB CZIB-DT TTC4 SH3GLB1 CLCA4-AS1 LRRC8C LRRC8C-DT ENSG00000271949 RNPC3 RNPC3-DT
PRMT6 ZNF687-AS1 CGN S100A6 ILF2 MIR6737 CRABP2 HSPA6 ATP1B1 RALGPS2 XPR1 BTG2-DT MARK1 EPHX1 RHOU SLC35F3 ENSG00000258082 LINC01348 ACTN2 KIF26B FAM171A1 MAP3K8 ENSG00000289874 AC067751.1 DNAJC12
DLG5 ENSG00000233871 MAT1A NUTM2A-AS1 LINC00863 MINPP1 ENSG00000286445 CCNJ NDUFB8 ENSG00000255339 ZDHHC6 VTI1A CHST15 FANK1 PNPLA2 TOLLIP TOLLIP-DT PIK3C2A CD59 COMMD9 OSBP AP000640.1 DRAP1 GRK2 CDK2AP2
ENSG00000289343 NDUFS8 GLTC1 TESMIN AMOTL1 ELMOD1 TTC12 TTC12-DT ATP5MG AP001267.1 ENSG00000285827 KMT2A GRIK4 SC5D TIGAR CDCA3 BMAL2 C1QL4 AQP6 SLC4A8 GALNT6 IGFBP6 HOXC-AS1 HOXC8 AGAP2-AS1
DPY19L2 CNOT2 PRANCR ENSG00000139323 POC1B-GALNT4 BLTP3B BLTP3B-DT PXN COX6A1 ENSG00000111780 TMED2 UBC AL355001.2 UBL3 AL162497.1 RAB20 AL139384.2 GAS6 PSMB5 PABPN1 CARMIL3 MDP1 ENSG00000260669 G2E3 GEMIN2
RPL36AL MGAT2 CHURC1-FNTB CHURC1 AC005225.2 MIR4505 WDR20 NSMCE3 AC022613.2 TCF12-DT CILP SNAPC5 GLCE PSMA4 HOMER2 ENSG00000279708 ALDH1A3 CCDC78 ENSG00000260778 TEDC2-AS1 ENSG00000288935 CPPED1 METTL9 ENSG00000288656 ENSG00000289755
ENSG00000289756 OGFOD1 NUDT21 NUP93-DT MMP15 ZNF821 ZFHX3 SNAI3 ANKRD11-AS2 PRPF8 AC130343.2 CTNS SHPK ENSG00000262304 HASPIN TMEM102 ENSG00000214999 AC087164.1 DHRS7B ABHD15 IGFBP4 JUP RND2 LOC101927557 ENSG00000213228
ARMC7 UBALD2 MGAT5B SEPTIN9-DT ENGASE AC139149.1 TEX19 MYL12A AP005329.3 AP001033.3 ENSG00000263627 AP005137.2 AC100778.1 AC100778.4 SNORD58A RPL17-C18orf32 RPL17 SNORD58B RELCH PIGN PEX11G MARCHF2 GET3 MAST1 DAND5
SIN3B ZNF875 ENSG00000268510 ZFP36 ZNF283 ZNF284 FBXO46 BICRA BICRA-AS2 AP2A1 MED25 ZNF480 AC010320.3 ENSG00000276087 PELI1 APLF FBXO48 ENSG00000234350 LNPK GPC1 AC124862.1 ENSG00000233492 ITCH ENSG00000289720 AAR2
SNHG11 ELMO2 LINC01270 MIMS2 GNAS-AS1 ENSG00000274491 ENSG00000275069 SAMD10 LTN1 CECR2 MCM5 TRIOBP MRTFA SMDT1 GTSE1 GTSE1-DT RABL2B ENSG00000223398 HIGD1A ENSG00000280571 POMGNT2 ACTR8 ENSG00000278934 CEP97 BBX
ZBTB20 ENSG00000288896 AC092468.1 GPR156 SLC41A3 SLC41A3-AS1 HMCES AC137695.3 AMOTL2 LRRC78P MED12L PLCH1 LINC02029 TERC Telomerase-vert LRRC34 LRRIQ4 PLD1 MFN1 NDUFB5 MRPL47 ENSG00000288698 PLAAT1 ZFYVE28 ADD1
LRPAP1 JAKMIP1-DT ABLIM2 ENSG00000290015 WDR19 ENSG00000249207 NIPAL1 CNGA1 FRAS1 QRFPR FGF2 SCOC ENSG00000196951 ZNF827 CCDC110 ENSG00000249679 ENSG00000290548 ANXA2R-AS1 GTF2H2C ENSG00000251604 F2RL1 ENSG00000289924 CCNH ENSG00000285190 SLC25A46
TRIM36 ENSG00000288766 XTBD1 DDX46 SLC26A2 DCTN4 EBF1 LINC02202 LOC105377730 THOC3 ZNF354B DUSP22 ENSG00000287265 PXDC1 DSP-AS1 MYLIP BTN3A3 SCAND3 GABBR1 MIR219A1 LRRC73 RUNX2 ENSG00000271857 ENSG00000231441 ADGRB3
ENSG00000230910 LOC127898563 CGAS SLC17A5 CD109 CD109-AS1 COL12A1 FAXC CD24 PKIB RAB32 GINM1 MRPL18 MAD1L1 INTS15 TRA2A SNX10 MTURN TRIM4 DUS4L COG5 DUS4L-BCAP29 KLHDC10 FAM86B3P AC034111.2
BMP1 TNFRSF10D CLU DUSP4 ENSG00000285601 GTF2E2 ADGRA2 LETM2 CPNE3 ENSG00000253395 ENSG00000251003 EXT1 AGO2 ENSG00000289411 JRK TMEM276 AL162386.2 SAXO1 RRAGA MLLT3 CDKN2A AL161628.1 B4GALT1-AS1 GALT ENSG00000258728
PIGO PIGO-AS1 GLIPR2 KIF27 ZNF169 LINC02603 PCAT7 CDC14B NIPSNAP3B ALAD ZNF618 CDK5RAP2 DNM1 LAMC3 AK8 SPACA9 SNORA17A ENSG00000281808 UAP1L1 PDHA1 CASK SYN1 ENSG00000290184 JPX ENSG00000274430
ENSG00000276784 IL13RA1 LINC01285 MCTS1 STK26 EOLA2 EOLA2-DT FAM50A MTCP1 ENSG00000225880 LINC01128 ENSG00000230021 AL645608.1 SMIM1 ZBTB48 AGMAT RAP1GAP ENSG00000289014 E2F2 ENSG00000289835 GRHL3 LDLRAP1 AL360012.1 RNU11 TMEM234
NHSL3 CLSPN AGO1 EPHA10 POU3F1 MIR3659HG HPDL ORC1 PRPF38A SSBP3 ENSG00000290094 AL596214.1 ARHGAP29 SORT1 APH1A C1orf54 RN7SL600P CRTC2 VAMP4 C1orf220 IPO9 IPO9-AS1 SERTAD4 MTARC1 ENSG00000286231
NVL ITPKB AL139288.1 LYST SH3BP5L MIR3124 ECHDC3 CACNB2 LOC124906892 ZCCHC24 CPEB3 LOC105378482 TCF7L2 MIR6743 MDK FAM111A LINC02739 AP001363.2 ZFTA PCNX3 LRP5 GAL ANAPC15 AP003680.1 C2CD2L
WNK1 GABARAPL1 FLJ13224 SLC2A13 FKBP11 LETMD1 KRT8 SP1 GDF11 ERBB3 MYL6B NEMP1 ARHGEF25 GNS ENSG00000288591 PPFIA2 AC010201.1 ANKS1B AC078916.1 GIT2 C12orf76 ALDH2 RASAL1 PLBD2 ARL6IP4
MMP17 ZMYM5 POMP ENSG00000289569 AL353648.1 RFXAP ENSG00000225727 NDFIP2 NDFIP2-AS1 IRS2 NDRG2 SCFD1 SOS2 RTRAF MED6 ENSG00000259687 NRXN3 ITPK1 CEP170B TEDC1 IVD PLA2G4E-AS1 TMEM87A GANC USP8
MYO5A BNIP2 MTFMT RCN2 ST20-MTHFS ENSG00000288604 AP3B2 ZNF592 MFGE8 ARPIN ARPIN-AP3S2 FURIN UNKL-AS1 AL031710.2 AC009065.7 TBC1D24 ENSG00000285952 NUBP1 ENSG00000289073 ENSG00000262587 LCMT1P1 WWOX BANP SPIRE2 EMC6
TAX1BP3 SHBG SUPT6H SDF2 NUFIP2 AC005562.1 ENSG00000248121 ENSG00000290395 RPL23 SNORA21 GHDC PTGES3L-AARSD1 RUNDC1 PTGES3L FZD2 CDC27 LRRC46 MRPL10 H1-9P LINC02875 MRPL58 AC005837.4 CHMP6 ENSG00000266955 FHOD3
PIK3C3 ZNF407 TSHZ1 ENSG00000266950 SPC24 AC018761.2 PLEKHF1 GARRE1 WTIP PROSER3 ZNF540 SARS2 MRPS12 ATP1A3 ENSG00000285505 DMWD FKRP ZNF600 PPP1R12C ZNF582 ZNF582-DT ZNF264 NTSR2 MTIF2 RMND5A
RNF103-CHMP3 ENSG00000266931 ANAPC1P2 AC092651.3 ITPRIPL1 ANKRD36B IL1R1 CHCHD5 AC068282.2 LCT-AS1 MIR4785 GCA BBS5 ENSG00000251569 AC078883.2 HOXD8 SATB2-AS1 ENSG00000227946 ZDBF2 LOC124906119 MLPH ENSG00000289261 SIRPA AL117335.1 AL109976.1
CENPB ENSG00000182621 PLCB4 JAG1 EIF2S2 MYH7B GSS DLGAP4-AS1 LPIN3 AL118522.1 PIGT DNTTIP1 WFDC3 LOC100131496 TIAM1-AS1 ATP5PO ENSG00000288711 MORC3 AP000692.2 ABCG1 ADARB1 DERL3 TBC1D10A FBXO7 LINC01399
CARD10 PLA2G6 CBY1 FAM227A SYNGR1 SULT4A1 ENSG00000228791 ENSG00000223797 AC099541.1 TMEM42 MIR564 PROS1 BOC MIR6825 RNU2-37P RUVBL1-AS1 EEFSEC P2RY1 FXR1 MB21D2 ENSG00000224614 ZNF721 MAN2B2 FAM114A1 MIR574
SLAIN2 ERVMER34-1 EXOC1 EXOC1-AS1 PAQR3 ENSG00000249307 FGF5 ENSG00000260641 MANBA CXXC4-AS1 ARLN ANXA5 SLC7A11 RPS3A SLC25A4 FAM149A MTRR FASTKD3 LOC124900957 DAB2 ARHGEF28 ARSB LUCAT1 EFNA5 CAMK4
DCP2 HSD17B4 SNX24 C5orf63 ENSG00000279446 SEPTIN8 RNU6-1148P EGR1 RNF14 SPDL1 CLTB AL357054.4 ENSG00000270504 BMP6 ENSG00000290009 H2BC13 ENSG00000217862 H2AC13 AL645939.5 POLR1H POLR1HASP ENSG00000278773 DDR1 HCG27 AL662844.4
ENSG00000289975 HCG25 C6orf89 ELOVL4 LOC124901351 CRYBG1 AL356859.1 ENSG00000272476 ARFGEF3 SAMD5 MIR3939 LINC01558 MICALL2 ENSG00000225981 ENSG00000233108 CRPPA ENSG00000105889 TAX1BP1 TAX1BP1-AS1 ENSG00000227014 LOC105375216 ENSG00000287249 LINC03211 TPST1 DOCK4
ZNF277 ENSG00000275359 ARF5 UBN2 EN2 CLN8-AS1 ENSG00000260093 EBF2 LOC107986935 FGFR1 ENSG00000233858 UBXN2B ENSG00000253553 MMP16 C8orf88 NIPAL2 ENSG00000272502 ZHX1 NSMCE2 WASHC5 KHDRBS3 AC040914.1 ZNF623 ENSG00000254973 MROH1
TMEM276-ZFTRAF1 KIFC2 MPDZ LINGO2 RASEF AL499602.1 SPTLC1 MAPKAP1 ANGPTL2 TTC16 TRUB2 COQ4 UCK1 ENSG00000169084 ZBED1 CD99P1 MIR6089 LINC03112 SRPX SLC9A7 SLC38A5 WDR13 ENSG00000286181 CLCN5 CITED1
DANT2 C1GALT1C1 RAP2C-AS1 HS6ST2 MMGT1 FHL1 CD99L2 ENSG00000291215 SAMD11 AL162741.1 TNFRSF8 MAN1C1 SMPDL3B CITED4 SCMH1-DT FAAH EFCAB14 ZYG11A SCP2 LINC02777 ROR1 PDE4B GADD45A DR1 ENSG00000223745
LINC01356 ENSG00000224167 HJV ZNF687 SLC27A3 AL831711.1 NOS1AP ENSG00000285622 SOAT1 LHX4 PLA2G4A LAD1 AC119427.1 PPP1R12B MDM4 AL160408.2 PRPF18 NEBL ENSG00000231920 PRTFDC1 ENSG00000285859 AL512598.1 ANKRD26 BAMBI OGDHL
PBLD COL13A1 DDIT4 USP54 ENSG00000272692 ANXA11 PAWRP1 HSPA12A PLPP4 ENSG00000226900 CRACR2B ART5 OR51D1 TMEM179B AP001160.3 AP005273.2 TM7SF2 AP003068.1 DPF2 AP003419.3 PPP1CA TBX10 TPCN2 LAMTOR1 MED17
ARHGAP42 ARHGAP42-AS1 BIRC2 ENSG00000288833 RAB39A ARHGAP20 IL10RA IFT46 CD9 YBX3 AC008115.1 RESF1 ENSG00000255760 PRKAG1 KRT18 NABP2 LRP1 RASSF3-AS1 ENSG00000255866 BEST3 AMDHD1 CCDC38 TMEM263-DT SART3 GLTP
AC007834.1 VPS29 PTPN11 OAS3 SLC8B1 HIP1R ENSG00000247373 CPAP AL138708.1 PROSER1 NHLRC3 RCBTB2 AL157813.1 ENSG00000289900 THSD1 AC001226.1 ZFHX2 TM9SF1 ENSG00000288820 PAX9 LOC105370460 STYX SAMD4A ENSG00000289290 ZFYVE1
EML5 SYNE3-AS1 CYP46A1 DYNC1H1 RCOR1 BTBD6 OTUD7A ENSG00000288808 C15orf62 LOC105370802 AC018926.2 PYGO1 ENSG00000285805 FBXO22 WHAMM FAM174B RGMA ENSG00000282907 BAIAP3 LOC101929566 METTL22 NDE1 TMC5 AC130456.4 ATP2A1
DOC2A TBC1D10B CPNE2 ENSG00000260148 NFAT5 SF3B3 ZNF19 DBNDD1 TRPV3 CHRNE ZNF594 ZNF594-DT MIEF2 SRCIN1 PCGF2 PLXDC1 STARD3 TOP2A NT5C3B DUSP3 ENSG00000261514 ENSG00000291175 ITGB3 ENSG00000259753 ITGA3
PICART1 ENSG00000249406 ENSG00000278963 AC005920.1 AC005920.3 RNF43 PPM1E SKA2 MRC2 TCAM1P ERN1 SMURF2 SMIM5 TEN1 TEN1-CDK3 RNF157 SECTM1 ENSG00000262001 GREB1L-DT GATA6-AS1 GATA6 RIOK3 GAREM1 LOC112268208 DTNA
LIPG C18orf54 STARD6 MALT1 MALT1-AS1 SOCS6 ZNF407-AS1 ZNF516-AS1 GAMT ENSG00000267852 AC022146.2 ZNF561 ZNF561-AS1 ZNF441 WDR83OS ENSG00000269590 ZSWIM4 RFX1 AC022098.4 MIR3189 SYNE4 ZNF790 ZNF383 ZNF571 YIF1B
BLVRB ERFL MIR3190 MIR3191 EPS8L1 AC010327.8 ZNF667-AS1 ZNF667 AC108488.1 GRHL1 AC009486.2 KLHL29 DNMT3A AGBL5-AS1 LTBP1 RMDN2 SIX2 PIGF SUCLG1 ENSG00000289076 SLC67A2 TMEM182 PAX8 CCDC93 ENSG00000279227
ARHGEF4 ARHGEF4-AS1 KYNU ZEB2-AS1 MMADHC MMADHC-DT ERICH2 GORASP2 ENSG00000237298 NCKAP1 ZNF804A LOC105373780 MFSD6 INO80D PSMF1 AL110114.1 ENSG00000226644 ENSG00000286022 AL121899.4 RNF24 NINL MIR3193 XPOTP1 DYNLRB1 LINC01260
SNORD12 SNORD12B ENSG00000277967 AL354836.1 OGFR EEF1A2 NRIP1 MIR155HG MIR6070 SSR4P1 BCR ZDHHC8BP ENSG00000215464 ADORA2A ENSG00000235237 KDELR3 TNRC6B PMM1 EFCAB6 EFCAB6-DT ENSG00000251322 FANCD2 ENSG00000291078 THRB VILL
KLHDC8B GMPPB SEMA3B UBA3 FILIP1L ADGRG7 NECTIN3 ALDH1L1 ALDH1L1-AS2 AC117383.1 SELENOT SEC62 FHL1P1 TNIK ENSG00000279673 KLHL24 RPL39L LRCH3 DGKQ CFAP99 TRMT44 LIMCH1 FRYL PKD2 ENSG00000289034
LAMTOR3 USP53 ENSG00000178636 RETREG1 LIFR LIFR-AS1 OSMR ENSG00000249740 ENSG00000289699 NR2F1 EPB41L4A-DT VTRNA2-1 Vault-3 PKD2L2 ENSG00000250159 CTNNA1 CTNNA1-AS1 SNORA74D PCDHGC3 GALNT10 MRPL22 UBTD2 FAF2 ZNF354C MAML1
SQSTM1 MIR6720 ENSG00000145979 ENSG00000289257 H2BC8 H2AC8 LINC01012 H4C11 H2BC15 SCAND3-AS1 SNORD52 DAXX GRM4 RNF8 LRFN2 LOC730101 BCKDHB PGM3 RWDD2A AKIRIN2 UBE2J1 GPR63 SEC63 KPNA5 ENSG00000226445
VWDE SP8 FAM221A AC006026.3 HOXA9 SNORA9 ABHD11 ELN MAGI2-AS3 SEMA3E TRRAP ZSCAN25 AGFG2 TSPAN12 SSMEM1 COPG2 AC234644.2 ZYX FAM131B-AS2 LOC155060 ENSG00000289052 EN2-DT ZNF596 ENSG00000223508 AC004908.2
TDRP PPP2R2A ENSG00000288818 C8orf34 DECR1 CTHRC1 RIMS2 AC068228.3 EFR3A SLC45A4 FBXL6 ZNF251 B4GALT1 UNC13B TMEM8B HINT2 RECK FRMD3 RMI1 PTPDC1 FKBP15 SLC31A1 NDUFA8 MORN5 LHX2
RN7SL30P EEIG1 FIBCD1 LINC02908 LRRC26 CNKSR2 LOC124905258 CXorf58 APOO KRABD4 EBP ENSG00000286268 OTUD5 MAGIX ENSG00000279422 NUDT11 EDA2R UBE2A ABCD1 VWA1 MEGF6 TPRG1L AL513320.1 TARDBP DISP3
FBXO6 UBXN11 ZDHHC18 WASF2 MED18 TRIM62 FHL3 TACSTD2 AK5 LINC02609 ENSG00000225446 ATP1A1-AS1 ZNF697 GPHRA NBPF25P AC243547.2 ACP6 ENSG00000289103 HCN3 ENSG00000290105 TOR1AIP1 AL353708.3 CSRP1 CSRP1-AS1 LINC01353
SOX13 SNX25P1 BPNT1 DNAH14 ENSG00000289395 AL359546.1 KIF5B FZD8 ASAH2B AL589794.2 FAM13C STOX1 SAMD8 AL157893.2 MARCHF5 PLCE1 KAZALD1-DT ATRNL1 MKI67 ZNF511-PRAP1 CYP2E1 AP006621.4 TUB AMPD3 FANCF
KIF18A CHRM4 FAM111A-DT LOC100422399 NRXN2 RASGRP2 ATG2A FIBP AP001107.3 TOP6BL SPTBN2 ACY3 GDPD5 SYTL2 RDX PPP2R1B FERRY3 RAD51AP1 ENSG00000285238 RERG PLEKHA5 KRAS RASSF8 RASSF8-AS1 BHLHE41
ARID2 AC121338.1 TMEM106C ENSG00000279840 ARF3 ENSG00000272822 NACA ARHGAP9 TRHDE GLIPR1 NUP37 AC079174.1 RFC5 ACADS CFAP251 ENSG00000279283 ZNF605 PSPC1 LOC105370103 ZDHHC20 FGF9 ENSG00000289860 FOXO1 PHF11 CKAP2
CKAP2-DT AL355338.1 COL4A2 COL4A1 ADPRHL1 GAS6-DT LOC105370705 DHRS4 EGLN3 TTC6 FBXO33 PSMC6 BMP4 SIX1 SIX4 FLRT2-AS1 LGMN OTUB2 SYNE3 LINC02299 AL158800.1 CCNK CKB ZBTB42 LOC124903398
NUDT14 ENSG00000257622 LINC02352 THBS1 SRP14 SRP14-DT KNL1 DNAJC17 ZFYVE19 SPINT1 SPINT1-AS1 SNAP23 TMOD2 AC026770.1 TMOD3 ENSG00000259238 RORA APH1B ZNF609 UACA LRRC49 LINGO1 CIB2 ENSG00000254779 LOC105370947
MESP2 PGAP6 RPL23AP5 ATP6V0C ENSG00000259784 ENSG00000289281 OR1F1 SOCS1 BMERB1 MARF1 MIR484 LDAF1 SMG1P3 ATP2A1-AS1 CORO1A SMG1P5 ZNF423 NKD1 RBL2 CMTM3 ENKD1 C16orf86 PSKH1 SLC12A4 DPEP2
CHST4 MIR5093 CYBA TUBB3 SGSM2 ENSG00000262302 SNORD118 GAS7 NCOR1 SNORD49A AC068418.1 ENSG00000279532 RFFL AC006449.2 CACNB1 CDK12 PNMT VAT1 BRCA1 ARL4D AC003102.1 C1QL1 ACBD4 ENSG00000291209 SPAG9
ENSG00000263096 AC025048.7 MED13 ENSG00000289293 SOX9 CDC42EP4 TTYH2 MGC16275 SLC16A5 TMEM94 LLGL2 ACOX1 ENSG00000267432 AC132872.2 AP002478.2 PTPRM LAMA3 AQP4-AS1 DSC2 ENSG00000265888 IER3IP1 ENSG00000267228 AC123786.3 PARD6G RNU6-2
ABCA7 LINGO3 TJP3 SEMA6B TUBB4A TNFSF9 LRRC8E CERS4 YIPF2 TIMM29 RAB3D ZNF799 ENSG00000268744 TSSK6 NDUFA13 ENSG00000258674 LRP3 SCGB2B2 LSR ZNF345 ENSG00000291239 RABAC1 RELB ENSG00000279161 STRN4
ZC3H4 ZNF320 RPS9 ENSG00000224579 BRSK1 KMT5C ZNF583 ZNF134 ZNF256 PXDN RPS7 LOC124907726 AC010729.2 LOC105373422 ENSG00000290108 CENPA TBC1D8 TBC1D8-AS1 ENSG00000234997 IWS1 AC079790.1 PSMD14-DT PSMD14 UBR3 KCTD18
MARCHF4 WDFY1 ENSG00000286239 RAB17 RAB17-DT AL133396.2 SNAP25 ERGIC3 RNU6-563P KCNG1 RTF2 NCAM2 CFAP298 CFAP298-TCP10L PWP2 RTN4R ENSG00000284130 BCRP8 SMARCB1 SNRPD3 GGT1 RFPL2 SLC5A4-AS1 TMEM184B SACK1F
ENSG00000261202 EP300-AS1 BIK BHLHE40-AS1 AC026202.3 RAF1 CMTM8 AC097639.1 ENSG00000284669 LINC02009 SLC26A6 CAMKV RBM5 LINC03143 ALAS1 FHIT CNTN3 ENSG00000242242 PHLDB2 ADPRH ENSG00000272967 PLXND1 ENSG00000249846 CHST2 PLSCR1
AC092933.2 PIGG NICOL1 ADRA2C JAKMIP1 C4orf50 CCDC149 ENSG00000205794 APBB2 AC131944.1 CCSER1 AGA NKD2 TTC23L TTC23L-AS1 EGFLAM MIR3650 HMGCS1 MOCS2 MOCS2-DT RAB3C CEP120 ZCCHC10 ENSG00000287054 ENSG00000288758
SLC25A48 FAM13B ENSG00000246323 LINC01844 MIR378A LSM11 PTTG1 FGF18 TSPAN17 ZFP2 MGAT4B RASGEF1C NHLRC1 H4C5 AL021918.3 FKBPL AGPAT1 ARMC12 ENSG00000232909 TOMM6 DLK2 ENSG00000231881 C6orf141 SNORD50B SOBP
SASH1 RAET1E ULBP1 EZR-AS1 AGPAT4 ENSG00000223485 PDGFA PDGFA-DT ENSG00000290091 AC006483.2 TSPAN13 TMED4 AC004938.2 COBL ENSG00000239985 CCT6A3P METTL27 ENSG00000277072 ENSG00000289346 ENSG00000290833 PTPN12 ADAM22 PEX1 BET1 PPP1R9A
IFT22 RINT1 CCDC71L GPR37 STRIP2 AGBL3 FASTK CCAR2 DOCK5 AC068389.1 CHMP4C PIP4P2 ENSG00000253477 AARD MAL2 HAS2-AS1 C8orf76 ENSG00000280303 RHPN1 RHPN1-AS1 IFT74-AS1 DNAI1 FAM219A TUT7 NXNL2
ROR2 ANKRD19P LOC101929748 ENSG00000288271 STX17 ENSG00000255145 SVEP1 MEGF9 PBX3 ZDHHC12 ENSG00000223478 UBE2V1P4 GRIN1 GPM6B MOSPD2 FANCB ELK1 ENSG00000288908 ENSG00000288053 WNK3 APEX2 DNAAF6 NUP62CL ELF4 SMIM10
EOLA1 ENSG00000241489 EOLA1-DT MTMR1 VAMP7 FAM41C CDK11B FO704657.1 WRAP73 THAP3 PIK3CD MTOR FAM131C CDC42 ENSG00000285752 ASAP3 RPS6KA1 LOC105376892 SNHG3 OPRD1 SDC3 ADGRB2 TMEM54 ZSCAN20 STK40
ENSG00000204060 KLHL27 DAB1 ATG4C ANKRD13C ANKRD13C-DT MIGA1 RNA5SP21 LPAR3 MTF2 SLC44A3-AS1 HENMT1 AL160171.1 RNVU1-8 TDRKH TDRKH-AS1 RPS27 CHRNB2 LOC107985206 KIAA0040 RNPEP NUAK2 CDK18 SDE2 ENSG00000289341
ACBD3 LOC105373289 ENSG00000287450 EGLN1 ENSG00000224436 RN7SL299P GNG4 AL139161.1 GPR137B LGALS8 LGALS8-AS1 ENSG00000272195 ENSG00000278982 ENSG00000290535 SEPTIN7P9 WASHC2C ENSG00000290460 PRKG1 CTNNA3 AC010997.3 AC010997.5 ENSG00000226659 ZNF511 B4GALNT4 LIN7C
BDNF-AS C11orf96 TP53I11 LARGE2 FAM111B LRRC10B MIR4488 EEF1G ENSG00000289562 BAD GPR137 ZNRD2 ENSG00000260233 RNASEH2C SNX32 SART1 MRPL11 MIR6860 TCIRG1 CAPN5 TENM4 PRSS23 ENSG00000245552 ZW10 TMEM25
TTC36-AS1 LOC107984399 PARP11 ENO2 CREBL2 MED21 FAR2 TMTC1 PCED1B VDR AC121338.2 PYM1 MARS1 CYP27B1 ENSG00000236333 RN7SKP11 SELPLG CIT ENSG00000279001 CLIP1 LOC124903064 ZMYM2 STARD13 ELF1 WBP4
LRRC63 AL161421.1 CDADC1 ENSG00000288743 TMEM272 ENSG00000285444 SLITRK5 ANG RNASE4 ENSG00000259171 LTB4R RNU6-7 AL161665.2 FOXA1 ARID4A SMOC1 RGS6 ALDH6A1 LIN52 EIF2B2 JDP2 FLVCR2 VASH1 ENSG00000258569 AC007375.3
FLRT2 CPSF2 NDUFB1 PPP1R13B PPP1R13B-DT ADSS1 ENSG00000279495 GABRB3 CDIN1 SHF MYO5C MNS1 CSNK1G1 DPP8 ENSG00000245750 THSD4 CT62 HDGFL3 ADAMTSL3 ENSG00000258665 SSTR5 SYNGR3 AC005606.2 AC108134.2 EMP2
RMI2 LOC105371083 PDXDC1 DNAH3 RRN3P1 SMG1P1 RRN3P3 ENSG00000291060 ENSG00000260782 LOC105371240 NOD2 CYLD MIR3181 CYLD-AS1 MMP2 PLLP POLR2C ELMO3 COG4 NECAB2 AC092143.2 URAHP ZMYND15 CXCL16 PSMB6
ENSG00000262678 TRIM16L EPN2 AC115989.1 MAP2K3 ENSG00000266673 NOS2 AP2B1 RAB5C ENSG00000267261 ENSG00000267658 RPRML AC018521.3 LOC124904154 LOC100996660 LOC107985020 ENSG00000289957 SOX9-AS1 SLC26A11 SGSH MIR6787 ENSG00000289550 ABHD3 ZNF516-DT ENSG00000266256
